Set: GOBP_T_CELL_CYTOKINE_PRODUCTION
Species: Mus musculus
Database: MSigDB 2026.2.Mm, GO biological process
Description: T cell cytokine production
Exact source: GO:0002369

Members (41):
Cd55b, Il18r1, Malt1, Dennd1b, Il4, Rsad2, Tnfrsf1b, B2m, Prkcz, Sash3, Traf2, Sectm1a, Arg1, Sectm1b, Tbx21, Smad7, Hfe, Il18, Il1b, Ifnb1, Tnfsf4, Ifng, Nmur1, Gata3, Cd55,
Arid5a, Nlrp3, Cd81, Xcl1, Il6, Traf6, Nmu, Cd7, Foxp3, Trpm4, Map3k7, Ccr2, Slamf1, Il1r1, Vsir, Fzd5
